# short-chain fatty acyl-CoA hydrolase activity

Organism: Homo sapiens
Source: Gene Ontology annotations
Aspect: molecular function
Evidence codes: IEA electronic annotation

Catalysis of the reaction: a short-chain fatty acyl-CoA + H2O = a short fatty acid + CoA + H+. A short-chain fatty acid has an aliphatic tail of less than 6 carbons.

Genes annotated directly: enables, IEA (6):
- ACAA2 (acetyl-CoA acyltransferase 2)
- ACOT13 (acyl-CoA thioesterase 13)
- ACOT8 (acyl-CoA thioesterase 8)
- ACOT11 (acyl-CoA thioesterase 11)
- ACOT12 (acyl-CoA thioesterase 12)
- ACOT9 (acyl-CoA thioesterase 9)

Further genes annotated to more specific terms (1):
HIBCH

Identifier: GO:0141126
Parent terms: is a fatty acyl-CoA hydrolase activity
Child terms with annotated genes: 3-hydroxyisobutyryl-CoA hydrolase activity (1)
